Transcription factor: BSX (brain specific homeobox)
Species: Homo sapiens
Database: ChEA3 tissue library, circulatory
Content: genes co-expressed with the factor in samples of this tissue

Co-expressed genes (300):
PTP4A1P4, AC000077.2, PRSS3P5, MPTX1, RAP1BP3, RP11-20B24.3, CA7, DGKK, RP11-529G21.3, FGF19, MS4A8, RP5-1100H13.3, RHOT1P3, HMGN1P19, OR7E39P, TNN, KRT90P, ZIC3, RP11-290L1.6, RP11-197P3.1, RP11-2G17.1, NOS2, NCBP2L, RP11-93O17.1, RP1-59B16.1,
RNASEH1P1, RP11-451H23.2, RPL35AP22, SYT6, RP11-301G19.2, RP11-395M19.1, SLC6A3, RP11-320N7.1, LY6H, CTBP2P3, RP11-42I10.3, IGKV1D-27, RP11-292K15.2, RP11-1006G14.3, PPP1R2P2, RP11-510P12.1, RP11-622O11.5, RPL7P1, ODAM, ELOCP30, HMGB1P15, FRMD7, DNAJA1P5, ALG1L14P, PRPF38AP1,
RP11-545J16.1, SNRPEP3, RP11-439I14.1, CHRNA3, PAICSP2, RP11-160H12.3, RP11-452D2.1, KRT18P23, CYCSP39, RP4-559A3.7, KLK7, DSTNP4, RP11-425D10.1, RP11-167P23.2, RP11-407N17.3, NPM1P36, RP11-686D22.2, RP5-837I24.1, RP11-678D18.1, HMGB1P30, CPXM1, RP11-65J3.6, KNOP1P5, HNRNPCP10, SLC25A24P1,
RP11-24M17.3, CHTF8P1, PRUNE1P1, RP11-46D6.4, HMGB3P6, PDCL3P3, DPEP1, RP11-129H15.1, ATP5MC1P3, IGKV3D-15, RP11-92C4.4, SHROOM2P1, COX5BP2, CA4, ZFYVE9P1, AC079807.1, PROKR1, MYLK2, DLK1, OR7E14P, EIF5A2P1, PIEZO1P1, CYCSP45, RP11-1O7.1, SNX18P4,
RP11-552O4.2, NIP7P2, RAD17P1, CTD-2122P11.1, DDC, AC104978.1, RP11-462H3.2, RP11-336N8.2, AC004129.9, RP4-620F22.3, SEPHS1P1, MYO5BP1, AQP7P3, PPIAP3, FOXN1, FSTL5, RPL31P40, MESTP4, RP11-44N12.4, ZNF648, RP11-927P21.11, RP13-75G22.1, CTD-3214H19.16, ODAD2P1, RP11-432M8.18,
ARSLP1, C20orf202, UBXN10, CTD-2184D3.1, RP11-385M4.3, SUMO1P3, RP1-136J15.5, USP12PY, OSTF1P1, AC108868.3, ABCF2P1, NCAPGP2, RPS2P46, HMGN1P28, AK6P1, SYNDIG1L, CTD-2542C24.14, PRSS56, AC010468.3, LINC02914, DEFB106A, DEFB116, IGKV2OR2-2, IGKV2OR2-8, IGLJ5,
KRTAP23-1, OR11K1P, OR2A41P, OR4A7P, OR4C3, OR4C48P, OR51C4P, OR6P1, OR7D1P, RP11-162D9.1, RP11-179G8.1, RP11-19P22.2, RP11-598D12.1, RP11-726G23.3, STARP1, SYCN, TRAV9-1, AC138647.1, VTI1BP1, AC084121.14, RARRES2P9, RNASE12, RP11-493E3.2, RP11-524L6.3, OR10T2,
CRYGD, RP11-56P9.4, ARF1P1, OR52Z1, RPL6P9, HSFY1P1, RP3-425P12.4, CYP4F10P, RP3-343K2.4, MRGPRX2, RP11-291O7.1, TNPO1P2, FDPSP5, INTS4P2, IGLJ6, EXOC3L2, RP11-553K23.2, OR4C1P, AC002486.2, RPL23AP97, TUBBP9, ICE2P2, AC106883.1, OR11J5P, OR51A3P,
OR7A11P, PUDPP3, RP11-1118M6.2, OR5H15, IFNA16, AC019050.1, MAL2, ARL2BPP2, OR10G3, TMEM235, OR8F1P, RP11-44K6.5, AP000438.4, RP11-810P12.6, OR8G3, NOTCH2P1, ZFAT, RP11-179A10.3, OR51L1, CGB5, AC117947.1, RP11-155G14.1, RP3-514P16.1, OR5BC1P, KRTAP12-1,
AC080002.1, AL591704.9, KRTAP13-3, LL22NC03-84E4.13, OR4C6, RP11-529A4.5, AC171558.1, OR6Q1, OR51F5P, BPIFB6, SNRPEP2, ALDH7A1P3, AC083760.1, KISS1, BCRP4, RANP5, OR51F4P, OR11G1P, RP11-104C4.2, GPC5, RPSAP7, OR8A2P, OR8K3, OR8J1, IGLV3-4,
STING1, RP6-60B16.1, ZNF488, RLN2, RPL35AP30, RP11-452G18.2, HMGN2P15, FUCA1P1, ART2BP, CH507-154B10.3, TUBB8P6, OR4X2, CCND3P2, KRTAP29-1, RP11-548K12.12, RP1-53C18.3, VDAC1P6, DEFB127, OR4Q2, IGHV1-45, CTD-2267D19.4, RPL12P45, CTD-2335O3.2, PRDX4P1, ABCF2P2,
AP000620.1, RP11-434H6.2, RPSAP25, MTND2P19, RPL5P31, ZNF734P, H2AP, NDUFB4P9, RPL35AP3, RP11-484M3.5, RP11-341D18.5, MTCO3P7, PMS2P10, OR4C10P, MTND3P21, RP11-25J3.2, AC114755.3, RP11-46B11.2, RP11-54D18.2, BMI1P1, MZT1P2, HMGN2P8, OR2J2, CU104787.1, KRT18P40
